PAN-HER KINASE INHIBITOR AC480
Homo sapiens, DGIdb

Targets (4):
- ERBB3 (erb-b2 receptor tyrosine kinase 3): TdgClinicalTrial
- EGFR (epidermal growth factor receptor): TdgClinicalTrial
- ERBB4 (erb-b2 receptor tyrosine kinase 4): TdgClinicalTrial
- ERBB2 (erb-b2 receptor tyrosine kinase 2): TdgClinicalTrial
